Gene list: skein-like inclusion
Species: Homo sapiens
Database: Enrichr library Jensen COMPARTMENTS
Set type: proteins located in a subcellular compartment
Resource: http://compartments.jensenlab.org/

Genes (29):
- FUS (FUS DNA/RNA binding protein)
- KEAP1 (kelch like ECH associated protein 1)
- MAG (myelin associated glycoprotein)
- INA (internexin neuronal intermediate filament protein alpha)
- ATXN3 (ataxin 3)
- UBQLN2 (ubiquilin 2)
- RBM8A (RNA binding motif protein 8A)
- BBS2 (Bardet-Biedl syndrome 2)
- PRKN (parkin RBR E3 ubiquitin protein ligase)
- ALS2 (alsin Rho guanine nucleotide exchange factor ALS2)
- TF (transferrin)
- HNRNPA2B1 (heterogeneous nuclear ribonucleoprotein A2/B1)
- PDGFB (platelet derived growth factor subunit B)
- NFE2L2 (NFE2 like bZIP transcription factor 2)
- HSPA8 (heat shock protein family A (Hsp70) member 8)
- SLC1A2 (solute carrier family 1 member 2)
- HTRA2 (HtrA serine peptidase 2)
- ATXN2 (ataxin 2)
- NEFH (neurofilament heavy chain)
- NOTCH3 (notch receptor 3)
- CST3 (cystatin C)
- TARDBP (TAR DNA binding protein)
- C9orf72 (C9orf72-SMCR8 complex subunit)
- SNCA (synuclein alpha)
- TRPM7 (transient receptor potential cation channel subfamily M member 7)
- SOD1 (superoxide dismutase 1)
- HNRNPA1 (heterogeneous nuclear ribonucleoprotein A1)
- GLG1 (golgi glycoprotein 1)
- EPHX2 (epoxide hydrolase 2)
